Organism: Saccharomyces cerevisiae S288C
Source: Gene Ontology annotations
Aspect: biological process
Evidence codes: IBA biological aspect of ancestor; IDA direct assay; IEA electronic annotation; IGI genetic interaction; IMP mutant phenotype

Genes annotated directly (15):
- ATG36 (Atg36p): involved in, IMP PMID:29673596
- ATG44 (mitofissin): involved in, IMP PMID:37192628
- GET1 (GET complex subunit GET1): involved in, IMP PMID:29673596
- DNM1 (dynamin-related GTPase DNM1): involved in, IGI with NUC1 PMID:41638207
- BXI1 (Bxi1p): involved in, IDA PMID:38465853
- WHI2 (Whi2p): involved in, IMP PMID:21429936
- ATG9 (autophagy protein ATG9): involved in, IMP PMID:19793921; IBA
- EGD1 (Egd1p): acts upstream of or within, IMP PMID:38177147
- PHB1 (prohibitin subunit PHB1): involved in, IMP PMID:38964378; IEA
- MFI2 (Mfi2p): involved in, IGI with ATG44 PMID:41530540
- GET2 (GET complex subunit GET2): involved in, IMP PMID:29673596
- ATG5 (Atg5p): involved in, IMP PMID:19793921; IBA
- PEP1 (type I sorting receptor): involved in, IMP PMID:31332264
- NUC1 (ribonuclease): involved in, IMP PMID:41638207
- PHB2 (prohibitin subunit PHB2): involved in, IMP PMID:38964378; IEA

Genes annotated directly: involved in, IBA (8):
ATG8, ATG17, ATG13, SNX4, ATG4, VPS30, ATG1, ATG7

Complexes and other annotated entities (2):
- Prohibitin complex: involved in, IMP PMID:38964378
- ESCRT-III complex: acts upstream of or within, IMP PMID:34089296

GO term: mitophagy
The selective autophagy process in which a mitochondrion is degraded by macroautophagy.
Identifier: GO:0000423
Synonyms: macromitophagy
Parent terms: is a autophagy of mitochondrion; is a macroautophagy
